# DAPK1 (death associated protein kinase 1)

Organism: Homo sapiens
Source: KEA3, Cheng.PPI library
Content: binding partners compiled by Cheng and colleagues

Interacting proteins (28):
BECN1, CALM1, CCNDBP1, CUL3, FADD, HDAC7, HDAC8, HSP90AA1, IKBKG, KLHL20, KRIT1, LNX1, MAPK1, MAPK3, MIB1, PDCD6, PPP2R1B, RIPK3, ST13, STX1A, TNFRSF1A, TP53, TSC2, UNC5A, UNC5B,
UNC5C, YWHAB, YWHAQ
